Organism: Homo sapiens
Source: ChEA3 tissue library, prostate
Content: genes co-expressed with the factor in samples of this tissue

Co-expressed genes (300):
UBFD1, DLG3, MOAP1, COQ7, EARS2, C11orf52, TRAFD1, PACSIN2, PRPF39, GLYR1, TIGD7, USP30, ZSCAN32, PPIB, PARN, APH1B, ORMDL3, ARFIP2, ERLIN2, NAP1L2, RUSF1, GOLGA5, RHBDD3, NMRAL1, CALML4,
FAN1, NBR1, ARFGAP3, ST13, RPS15A, CLCN3, SMARCE1, TMEM87A, TMED3, TRIM21, LAS1L, VASN, CDK20, PEBP1, MCCC1, PRKD1, KAT8, SPIN3, KCTD13, BST2, TRAF4, RRN3, ZNF821, CBLN3, MIA3,
SEC23B, ZMYND15, LCP1, RAB11A, MAPK9, EPB41L4B, TMTC4, JPT2, TTC19, TMEM141, UBAC2, APPL2, ZNF229, IFT140, PRAC1, CD276, STEAP1, ROGDI, NSMCE1, HSD17B4, USP7, ARGLU1, FOLH1, RWDD2A, HOXB13,
WDR25, RPL6, ZNF174, CD2BP2, SGF29, POLDIP3, NDRG3, HDHD2, RRM2B, TTC12, POLR3E, RAB40C, RCBTB1, EIF1AY, PRR15L, DNAL4, UQCC4, ZG16B, NDUFV2, ZNF24, FAM218A, TEKT5, RP11-371A22.1, STX3, RAB39B,
HOXC4, ZNF747, MRPL49, DOLPP1, ARMCX3, DYRK4, EGF, DHRS13, HACD3, MTERF2, BBS4, CIPC, ACVR1B, CAB39L, ZNF653, PARP16, PDHX, INTS14, NECAP1, NUDT16L1, ZNF597, ARMCX6, VPS37C, DNAJA2, NCAM2,
USP43, RPL39, RP11-1275J23.3, C16orf96, BECN1, STAP2, DDX42, RBM4, ISX, FANCF, ARMC5, CASC3, XPO6, COG3, APMAP, ENOX1, NACA, HOMEZ, ZNF627, PATZ1, ZNF304, KCTD5, TXNDC11, ZNF658B, DDX23,
FAM13A, TUT1, DNAJA3, RPL19, PCNPP1, NDUFV1, TEKT4P2, ECPAS, ENKD1, SUDS3, PMS2, DRG2, CDK19, NME3, NGRN, KRTAP5-1, HOXC6, AAGAB, FAAH2, ZNF211, FOXB2, MID1IP1, RPS3AP2, FAM76B, DDX53,
RP11-159D12.5, ZNF30, TTLL13, PQBP1, ERI2, USP9Y, IGFALS, ZNF680, BIVM-ERCC5, ARVCF, PAN2, CIDEB, AIG1, FECH, SLC25A25, TMEM186, CDH1, MIMS2, EGLN3, AEN, RPL36A, ATF4, CCDC47, SH3GLB2, TLCD5,
RPL27, EIF4B, KAT14, UBE3A, GMPR2, RBL2, SYCE3, HDAC6, RBMY2WP, FKBP10, SAT2, SPECC1L, CREBZF, CH507-9B2.3, AKTIP, GUCD1, AP3M2, CTD-2521M24.13, OR8D1, RAB26, STT3A, CFAP53, ZNF582, RHOT1, IST1,
SMCO4, GLOD4, TMEM45B, DUSP8, TTC38, NEDD8-MDP1, PLPP5, STYK1, CLNS1A, SNTA1, HAGH, ZNF202, GABARAPL2, GOLGA1, GID8, DHX58, RPS4Y1, NAXD, NUDT4B, NUDT4P2, DYNLL2, FAM162A, TRIQK, SYNE4, GSPT1,
CNDP2, ARMCX5, ING4, MRPL54, SAP18, TMED2, DUSP16, ZNF84, ZNF132, OR51A9P, SNX19, RNPS1, RNF20, NEBL, BEX2, UPRT, SDR42E2, SGSM3, CT45A6, PRPF40B, STX5, MTMR4, ZNF213, SOX8, DENND5A,
EEF1GP1, RP11-677M14.5, POLR2K, VPS4A, OR4F3, MINDY3, ZIK1, RP11-343C2.11, SEPTIN5, CTD-3138B18.4, SS18L1, ZNF10, GRHL2, MAOA, RP11-665E10.5, AKAP1, ST14, PES1, TAOK2, ZNF764, RASSF3, ZNF189, GUSBP9, PLEKHB1, ATPAF2

Transcription factor: ZNF263 (zinc finger protein 263)
